# nascent polypeptide-associated complex

Organism: Xenopus tropicalis
Source: Gene Ontology annotations
Aspect: cellular component
Evidence codes: IBA biological aspect of ancestor; IEA electronic annotation

A heterodimeric protein complex that can reversibly bind to ribosomes, and is located in direct proximity to newly synthesized polypeptide chains as they emerge from the ribosome.

Genes annotated directly (3):
- btf3 (basic transcription factor 3): part of, IBA
- naca (nascent polypeptide associated complex subunit alpha): part of, IEA
- nacad (NAC alpha domain containing): part of, IEA

Identifier: GO:0005854
Synonyms: NAC; NACA
Parent terms: is a protein-containing complex; part of cytoplasm
